UPRT (Homo sapiens): relations recorded in curated interaction databases

UPRT interacts with CDKAL1 (BioGRID) [PMID 33961781]; COMMD1 (IntAct/BioGRID) [PMID 32296183]; EFNA4 (BioGRID) [PMID 33961781]; ERH (IntAct/BioGRID) [PMID 32296183]; GGA3 (IntAct/BioGRID) [PMID 32296183]; HSF2BP (IntAct/BioGRID) [PMID 32296183]; IRF2BP2 (IntAct/BioGRID) [PMID 26186194, 28514442, 33961781]; KAT5 (IntAct/BioGRID) [PMID 32296183]; KLHL2 (IntAct/BioGRID) [PMID 28514442, 33961781]; MPPED1 (IntAct/BioGRID) [PMID 26186194, 28514442, 33961781]; NPM3 (IntAct/BioGRID) [PMID 32296183]; PLEKHA4 (BioGRID) [PMID 31091453]; POLR2G (IntAct/BioGRID) [PMID 32296183]; POLR3H (BioGRID) [PMID 33961781]; PPL (IntAct/BioGRID) [PMID 32296183]; PYROXD1 (IntAct/BioGRID/HPRD) [PMID 16189514, 21516116, 25416956, 31515488, 32296183]; SERPINB4 (IntAct/BioGRID) [PMID 28514442, 33961781]; UCK1 (IntAct/BioGRID) [PMID 26186194, 28514442, 33961781]; UCK2 (IntAct/BioGRID) [PMID 26186194, 28514442, 33961781]; UCKL1 (IntAct/BioGRID) [PMID 26186194, 28514442, 33961781].